GBR-12935
Homo sapiens, Probes & Drugs

Targets (31):
- SLC6A4 (solute carrier family 6 member 4): biochemical pActivity 6.21; cellular pActivity 5.43
- ALOX15 (arachidonate 15-lipoxygenase): biochemical pActivity 4.75
- GMNN (geminin DNA replication inhibitor): biochemical pActivity 5.0
- LEF: biochemical pActivity 4.6
- PMP22 (peripheral myelin protein 22): biochemical pActivity 4.42
- MEN1 (menin 1): biochemical pActivity 4.9
- CYP1A2 (cytochrome P450 family 1 subfamily A member 2): biochemical pActivity 5.0
- THPO (thrombopoietin): biochemical pActivity 4.9
- CYP2D6 (cytochrome P450 family 2 subfamily D member 6 (gene/pseudogene)): biochemical pActivity 6.05
- CYP2C19 (cytochrome P450 family 2 subfamily C member 19): biochemical pActivity 5.0
- KMT2A (lysine methyltransferase 2A): biochemical pActivity 4.9
- RORC (RAR related orphan receptor C): biochemical pActivity 4.47
- HIF1A (hypoxia inducible factor 1 subunit alpha): biochemical pActivity 4.6
- SIGMAR1 (sigma receptor chaperone 1): biochemical pActivity 7.77
- MTOR (mechanistic target of rapamycin kinase): cellular pActivity 4.83
- TP53 (tumor protein p53): biochemical pActivity 4.8
- TSHR (thyroid stimulating hormone receptor): biochemical pActivity 4.4
- SLC6A3 (solute carrier family 6 member 3): inhibitor; biochemical pActivity 8.5; cellular pActivity 7.75
- CHRM1 (cholinergic receptor muscarinic 1): biochemical pActivity 5.55
- NFKB1 (nuclear factor kappa B subunit 1): biochemical pActivity 5.0
- PDLIM7 (PDZ and LIM domain 7): cellular pActivity 4.78
- CYP2C9 (cytochrome P450 family 2 subfamily C member 9): biochemical pActivity 4.6
- HSD17B10 (hydroxysteroid 17-beta dehydrogenase 10): biochemical pActivity 4.4
- MAPK1 (mitogen-activated protein kinase 1): biochemical pActivity 4.65
- NPSR1 (neuropeptide S receptor 1): biochemical pActivity 4.8
- MAPT (microtubule associated protein tau): biochemical pActivity 4.45
- LMNA (lamin A/C): biochemical pActivity 4.68
- FTL (ferritin light chain): biochemical pActivity 4.85
- ALDH1A1 (aldehyde dehydrogenase 1 family member A1): biochemical pActivity 4.6
- BLM (BLM RecQ like helicase): biochemical pActivity 4.25
- SLC6A2 (solute carrier family 6 member 2): biochemical pActivity 6.05; cellular pActivity 6.78
